# mitotic spindle assembly checkpoint signaling

Organism: Aspergillus nidulans FGSC A4
Source: Gene Ontology annotations
Aspect: biological process
Evidence codes: IBA biological aspect of ancestor; IEA electronic annotation; ISS sequence or structural similarity

A mitotic cell cycle checkpoint that delays mitotic sister chromatid separation and consequently the mitotic metaphase/anaphase transition until the spindle is correctly assembled and chromosomes are attached to the spindle. Spindle assembly checkpoint signaling begins with the activated Mph family kinase, and results in the inhibition of the Anaphase Promoting Complex and its activator Sleepy/Cdc20 by the mitotic checkpoint complex (MCC).

Genes annotated directly (9):
- ANIA_03946 (protein kinase sldA): involved in, IBA; IEA | acts upstream of or within, ISS PMID:9584089
- ANIA_00696 (coiled-coil domain-containing protein MAD1): involved in, IBA; IEA
- bimG: involved in, IEA
- ANIA_02439 (protein sldB): involved in, IBA | acts upstream of or within, ISS PMID:9584089
- ANIA_02927 (serine/threonine/tyrosine protein kinase MPS1): involved in, IBA; IEA
- ANIA_05815 (aurora family serine/threonine-protein kinase): involved in, IEA
- ANIA_02511 (spindle checkpoint protein MAD2): involved in, IBA; IEA
- ANIA_09435 (uncharacterized protein): involved in, IBA
- ANIA_04085 (protein phosphatase 2A structural subunit TPD3): involved in, IEA

Identifier: GO:0007094
Synonyms: mitotic cell cycle spindle assembly checkpoint; mitotic checkpoint; mitotic spindle assembly checkpoint; mitotic spindle assembly checkpoint signalling; signal transduction involved in mitotic cell cycle spindle assembly checkpoint; signal transduction involved in mitotic spindle assembly checkpoint
Parent terms: is a negative regulation of mitotic metaphase/anaphase transition; is a spindle assembly checkpoint signaling; is a mitotic spindle checkpoint signaling
